glutathione synthetase deficiency
Xenopus laevis, Alliance of Genome Resources disease annotations

An amino acid metabolic disorder characterized by the lack of glutathione production.

Identifier: DOID:0080699
Synonyms: deficiency of glutathione synthase; deficiency of glutathione synthetase; GSSD; INHERITED GLUTATHIONE SYNTHETASE DEFICIENCY; pyroglutamic acidemia; pyroglutamic aciduria
Parent terms: is a amino acid metabolic disorder
Child terms with annotated genes: glutathione synthetase deficiency with 5-oxoprolinuria (1); congenital nonspherocytic hemolytic anemia 6 (1)
Evidence codes: IEA electronic annotation

Associated genes (1):
- gss.L (glutathione synthetase L homeolog): implicated via orthology, IEA based on GSS (Hsa)
